Hydrolase Activity, Hydrolyzing O-glycosyl Compounds (GO:0004553)
Homo sapiens, Enrichr library GO Molecular Function 2026

Set type: genes annotated to a Gene Ontology molecular function
Resource: http://www.geneontology.org/

Genes (20):
- ABHD10 (abhydrolase domain containing 10, depalmitoylase)
- ADPRS (ADP-ribosylserine hydrolase)
- CHI3L1 (chitinase 3 like 1)
- CHI3L2 (chitinase 3 like 2)
- CHIA (chitinase acidic)
- CHIT1 (chitinase 1)
- CTBS (chitobiase)
- ENGASE (endo-beta-N-acetylglucosaminidase)
- GBA3 (glucosylceramidase beta 3 (gene/pseudogene))
- HEXD (hexosaminidase D)
- HPSE (heparanase)
- HPSE2 (heparanase 2 (inactive))
- IDUA (alpha-L-iduronidase)
- LCT (lactase)
- MAN1A1 (mannosidase alpha class 1A member 1)
- MOGS (mannosyl-oligosaccharide glucosidase)
- NEU3 (neuraminidase 3)
- OGA (O-GlcNAcase)
- OVGP1 (oviductal glycoprotein 1)
- PARG (poly(ADP-ribose) glycohydrolase)
